FAMIRAPRINIUM
Homo sapiens, Probes & Drugs

Targets (16):
- GABRA1 (gamma-aminobutyric acid type A receptor subunit alpha1): biochemical pActivity 5.64
- GABRA2 (gamma-aminobutyric acid type A receptor subunit alpha2): biochemical pActivity 5.64
- GABRA3 (gamma-aminobutyric acid type A receptor subunit alpha3): biochemical pActivity 5.64
- GABRA4 (gamma-aminobutyric acid type A receptor subunit alpha4): biochemical pActivity 5.64
- GABRA5 (gamma-aminobutyric acid type A receptor subunit alpha5): biochemical pActivity 5.64
- GABRA6 (gamma-aminobutyric acid type A receptor subunit alpha6): biochemical pActivity 5.64
- GABRB1 (gamma-aminobutyric acid type A receptor subunit beta1): biochemical pActivity 5.64
- GABRB2 (gamma-aminobutyric acid type A receptor subunit beta2): biochemical pActivity 5.64
- GABRB3 (gamma-aminobutyric acid type A receptor subunit beta3): biochemical pActivity 5.64
- GABRD (gamma-aminobutyric acid type A receptor subunit delta): biochemical pActivity 5.64
- GABRE (gamma-aminobutyric acid type A receptor subunit epsilon): biochemical pActivity 5.64
- GABRG1 (gamma-aminobutyric acid type A receptor subunit gamma1): biochemical pActivity 5.64
- GABRG2 (gamma-aminobutyric acid type A receptor subunit gamma2): biochemical pActivity 5.64
- GABRG3 (gamma-aminobutyric acid type A receptor subunit gamma3): biochemical pActivity 5.64
- GABRP (gamma-aminobutyric acid type A receptor subunit pi): biochemical pActivity 5.64
- GABRQ (gamma-aminobutyric acid type A receptor subunit theta): biochemical pActivity 5.64
